Organism: Mus musculus
Source: DIANA-TarBase v9

Targets supported by HITS-CLIP (1):
Arhgef2

microRNA: mmu-miR-6972-3p
